Signature: Prostate_Chandran05_101genes_Donor_v_Tumor
Species: Homo sapiens
Database: GeneSigDB
Description: Additional File 1a: The fifty most up regulated and down regulated genes from the tumor v donor  tumor v adjacent normal and adjacent normal v donor comparison. Donor v Tumor
Tissue: Prostate
Study organism: Human
Platform: affy_HG-U95Av2
Source paper: PMID 15892885, tableS1a1

Genes (84):
- ACKR1 (atypical chemokine receptor 1 (Duffy blood group))
- ADRB2 (adrenoceptor beta 2)
- ANXA2 (annexin A2)
- ANXA2P1 (annexin A2 pseudogene 1)
- AQP1 (aquaporin 1 (Colton blood group))
- ARHGAP8 (Rho GTPase activating protein 8)
- ATP8A1 (ATPase phospholipid transporting 8A1)
- BAIAP2 (BAR/IMD domain containing adaptor protein 2)
- BCAM (basal cell adhesion molecule (Lutheran blood group))
- BTG2 (BTG anti-proliferation factor 2)
- CCN1 (cellular communication network factor 1)
- CD63 (CD63 molecule)
- CETN3 (centrin 3)
- CLDN4 (claudin 4)
- CLDN5 (claudin 5)
- COL4A1 (collagen type IV alpha 1 chain)
- CSK (C-terminal Src kinase)
- CSPG4 (chondroitin sulfate proteoglycan 4)
- DAPK1 (death associated protein kinase 1)
- DUSP1 (dual specificity phosphatase 1)
- EGR1 (early growth response 1)
- EIF5 (eukaryotic translation initiation factor 5)
- EMP3 (epithelial membrane protein 3 (MAM blood group))
- FAAH (fatty acid amide hydrolase)
- FOS (Fos proto-oncogene, AP-1 transcription factor subunit)
- FOSB (FosB proto-oncogene, AP-1 transcription factor subunit)
- FOXA1 (forkhead box A1)
- FSCN1 (fascin actin-bundling protein 1)
- GAS1 (growth arrest specific 1)
- GJA1 (gap junction protein alpha 1)
- GPX3 (glutathione peroxidase 3)
- GYPC (glycophorin C (Gerbich blood group))
- H3-3A (H3.3 histone A)
- ICAM3 (intercellular adhesion molecule 3)
- IER2 (immediate early response 2)
- IFI27 (interferon alpha inducible protein 27)
- IFITM2 (interferon induced transmembrane protein 2)
- IFITM3 (interferon induced transmembrane protein 3)
- IGFBP4 (insulin like growth factor binding protein 4)
- JUN (Jun proto-oncogene, AP-1 transcription factor subunit)
- JUNB (JunB proto-oncogene, AP-1 transcription factor subunit)
- JUND (JunD proto-oncogene, AP-1 transcription factor subunit)
- KDELR1 (KDEL endoplasmic reticulum protein retention receptor 1)
- KLK3 (kallikrein related peptidase 3)
- LDHB (lactate dehydrogenase B)
- MAP1LC3B (microtubule associated protein 1 light chain 3 beta)
- MARCKSL1 (MARCKS like 1)
- MCF2L (MCF.2 cell line derived transforming sequence like)
- MSN (moesin)
- NECAB3 (N-terminal EF-hand calcium binding protein 3)
- NHERF1 (NHERF family PDZ scaffold protein 1)
- NR4A1 (nuclear receptor subfamily 4 group A member 1)
- P2RY2 (purinergic receptor P2Y2)
- PAFAH1B1 (platelet activating factor acetylhydrolase 1b regulatory subunit 1)
- PATZ1 (POZ/BTB and AT hook containing zinc finger 1)
- PGAP2 (post-GPI attachment to proteins 2)
- PLP2 (proteolipid protein 2)
- PSMD12 (proteasome 26S subunit, non-ATPase 12)
- PTP4A2 (protein tyrosine phosphatase 4A2)
- RARRES1 (retinoic acid receptor responder 1)
- RBMS1 (RNA binding motif single stranded interacting protein 1)
- REV3L (REV3 like, DNA directed polymerase zeta catalytic subunit)
- RHOQP2 (ras homolog family member Q pseudogene 2)
- SGCE (sarcoglycan epsilon)
- SH3GLB1 (SH3 domain containing GRB2 like, endophilin B1)
- SHBG (sex hormone binding globulin)
- SHC1 (SHC adaptor protein 1)
- SIPA1L3 (signal induced proliferation associated 1 like 3)
- SLC39A14 (solute carrier family 39 member 14)
- SPINT1 (serine peptidase inhibitor, Kunitz type 1)
- ST14 (ST14 transmembrane serine protease matriptase)
- STIL (STIL centriolar assembly protein)
- TGFBR2 (transforming growth factor beta receptor 2)
- TMEM87A (transmembrane protein 87A)
- TNC (tenascin C)
- TNFRSF1A (TNF receptor superfamily member 1A)
- TP53I11 (tumor protein p53 inducible protein 11)
- TRAF4 (TNF receptor associated factor 4)
- TRIB1 (tribbles pseudokinase 1)
- VAMP5 (vesicle associated membrane protein 5)
- VWF (von Willebrand factor)
- WDR1 (WD repeat domain 1)
- YBX1 (Y-box binding protein 1)
- ZFP36 (ZFP36 zinc finger CCCH-type)
